# ZNF256 (zinc finger protein 256)

Organism: Homo sapiens
Source: ChEA3 tissue library, lung
Content: genes co-expressed with the factor in samples of this tissue

Co-expressed genes (300):
TMA16P2, KRT2, TRAJ61, RP11-447H19.4, GLULP6, S100A11P1, RP11-84H6.1, RP11-551G24.3, RP11-54O7.10, RP11-365O16.1, RP11-348H3.5, RP11-747H12.5, HYAL6P, CTC-422A18.2, TRH, LRCOL1, PRSS29P, RP3-432I18.1, SLC6A13, RP11-401N16.2, UNC93B7, RPL32P1, RP11-397P13.7, RP11-336N8.4, ENSAP2,
ZNF699, RP11-466F5.9, RP11-351I24.3, CORO7-PAM16, GLULP4, OR7E2P, CTD-3222D19.2, TP53TG5, RP11-6C10.1, CCNB1IP1P3, TIGD7, RP11-325E14.2, ZNF137P, RP11-51F16.9, SIRT4, RP11-462B18.1, RP11-490G8.1, MTMR8, GPN1, LAP3P1, CTB-60B18.10, SUMO4, ATP5MGP2, ZNF134, ZNF847P,
HAUS6P3, DUX4L50, DPH3P1, AC079150.2, DUTP7, CFHR4, KIR3DP1, LINC01556, CTC-575C13.3, RP4-717M23.2, RPL21P132, AC073415.2, ARPC3P2, TPSD1, RP11-452D2.1, ALKBH6, MTND2P8, RP11-670E13.3, AB019441.29, RP11-509M23.1, RP11-807E13.3, NDUFB11P1, CLEC20A, RPS6P25, RP11-727F15.14,
DCUN1D5, LTV1, MRPS10P1, TPSAB1, Z69890.1, AIMP1P1, AC007256.5, RP4-592A1.2, RP11-147I11.1, RP1-121G13.3, NUP54, MT1XP1, SLIRP-OT1, MRM3, CTD-2568A17.1, ZNF468, HMGN2P41, NPM1P19, SLC25A1P5, RP11-259P15.3, RP11-89K11.1, NXT1, CYP4F32P, RP13-39P12.2, ZNF165,
ZNF92, ACTL6A, RP11-403I13.10, KRT18P32, RP3-477M7.5, ZNF614, ATP5PDP3, IL19, MTCP1, RP11-95I19.1, PIWIL3, RP11-83J16.1, RP11-24H1.1, ZNF670, LCE3D, GLUD1P3, TBCC, DDX49, SERGEF, RP11-686D22.3, RPL36AP43, HUS1, INHCAP, C6orf52, PGM2,
CXXC1P1, ZNF625, ZNF550, KATNA1, SULT6B1, CTC-232H10.1, ZNF410, RP11-15B24.5, CEP85, PPP2CA, ELOF1, INTS12, VN1R2, BTF3P13, TPSB2, RP11-330L19.2, RCE1, MTCYBP3, CH17-232I21.1, DCPS, RP11-886H22.1, PARL, TIMM23, RP11-481A20.10, CYLC2,
RP4-781L3.1, RP11-37J13.1, ZNF761, RP11-267J23.4, RPL7P56, AC013410.1, AC007326.1, SNW1, RBM4B, ZNF654, RPL23AP18, GCSHP5, SPTLC1P1, ERI1, RPSAP12, RP1-278E11.3, ZNF702P, DDX39A, ZNF18, BMS1P9, CALM1P1, NUP42, TDP1, KCNE5, RP4-614O4.11,
RPL19P14, RP11-255E6.5, ZXDA, KARS1, SNX25P1, RPL21P7, ZFP90, LILRA3, FTSJ1, RP11-430C1.2, CTD-2331H12.8, PSMD7, NUDCD1, RBBP4P1, CRNN, IDH3B, ARMCX5, ZNF343, COX20P1, LRIF1, GS1-259H13.13, RP11-81A22.5, ZNF596, RP11-19G24.1, CFAP20,
ZNF511, RANGRF, RPS15AP38, MRFAP1L1, MRPL37P1, ULBP2, GAPDHP42, C3orf38, CNTF, XCL2, CDC26, ZIK1, RP11-472I20.5, ZNF627, MICE, NCBP2AS2, RPS26P28, ABHD14A-ACY1, COIL, ZNF845, SLC35F2, RP11-111F5.2, ATG3, RTCB, EIF2S1,
RPL12P12, CENPN, ZNRD2, CH17-13I23.3, AC074141.1, RP3-461F17.3, RP11-329A14.1, RP11-746P2.3, CYP2D6, ZNF551, KRT8P41, CNOT7, SYNJ2BP-COX16, PIGU, CNOT8, CKS2, HBS1L, PINX1, FAM86C1P, GLRXP3, NPFFR2, RAD1P1, HMGN2P32, GPS2P1, AP3S1,
ZNF138, HNRNPCP1, WDR53, DPY19L1P2, SMIM2, UBE2D1, RP11-686D22.7, EEF2KMT, NUDT4B, NUDT4P2, KDM8, RPL7P32, SMURF2P1, MRPS24, ZNF525, TMEM210, ZNF57, NOP16, RNF2, RPS4XP23, RIOX1, HNRNPCP2, INTS13, TTC9C, FARSA,
RPL7AP65, CTD-2583A14.9, SLC7A5P1, MISFA, TRIP13, NGDN, RP11-392E22.5, OR7E38P, HSPE1-MOB4, LAGE3, METTL17, FAM86LP, NELFE, DDX56, FRG1JP, RPL35AP26, ADAT1, KB-1205A7.1, KRT8P40, DEFB124, RP11-763B22.3, GGNBP1, RP11-51L5.2, COPS8, RP11-598P20.3
